SNAP complex  (SNAPC)
Homo sapiens, HGNC gene groups

Identifier: HGNC group 952

Members (5):
SNAPC1, SNAPC2, SNAPC3, SNAPC4, SNAPC5
